Factor: SP1 (Sp1 transcription factor)
Organism: Homo sapiens
Source: ChIP-Atlas target genes
Method: ChIP-seq peaks within 1 kb of the transcription start site, averaged over public experiments; at most 1,000 genes are listed

Genes ranked by mean peak score (1000):
RAD51AP2, SPATC1L, LYNX1-SLURP2, LYNX1, STK17A, TCF3, EVI5L, FBH1, ANKRD16, IQCH, AAGAB, SP2, ABHD2, MPV17L2, SYPL1, SLX1B, SLX1A, BOLA2B, BOLA2, KCTD9, CDCA2, BOLA2-SMG1P6, TOM1L2, DRC3, RAB5B,
CNEP1R1, SLC25A25, NAIF1, DNM2, ZFYVE21, XRCC3, SKA2, PRR11, KATNB1, RPS19, PGD, CGGBP1, ZNF654, RBM42, SP1, CCDC77, CHLSN, GATAD2A, NLK, HDGFL2, TTBK2, ZNF143, CIC, NOL6, RAB3A,
TOMM40, P4HB, UBE2B, CDKL3, ISOC2, FDXR, ZNF77, NHP2, CAMTA1, SNX17, EIF2B4, LRCH4, FBXO24, POR, TMEM160, ANKRD39, OSBPL2, GINS4, HNRNPC, CCDC61, H2AZ2, CENPA, KAT7, NFATC2IP, STIP1,
AP3M2, PWWP2A, IBA57, RNF34, ARRDC4, YJU2, HYCC1, FAAP24, CEP89, TMEM94, CYTH2, HBP1, CNOT6, DCUN1D4, ZNF687, NRL, IGSF8, TEPSIN, NDUFAF8, USP36, PROSER3, EIF2AK3, MAF1, DHDDS, TBC1D10B,
MYL11, DNAJB5, HSPB6, ATF7-NPFF, ATF7, JUP, MYH9, ATP5F1B, ZBTB3, OS9, ABCB8, TOP2A, TMEM60, PHTF2, DCAF11, RAB4B, AK2, TIMM50, PRRC2B, CANX, KANSL3, CNOT1, MPND, RAD54L, RBM27,
PIN1, ZSCAN32, ZNF174, CYP51A1, RFX2, KAT6B, PODNL1, RFWD3, DDA1, PDK2, DCAF15, AP2A1, KCTD5, OSBP, SHKBP1, SLC25A42, MSANTD4, ORC2, CREBRF, G3BP1, ALKBH7, SMARCD2, DYNLL1, KHSRP, TDRKH,
GCDH, CKAP5, RFX1, LOC101927572, GHDC, ALKBH6, BCAS3, ZSWIM3, ACOT8, KLLN, FLAD1, TESK2, CFAP410, TRAFD1, KMT5C, MRPL55, CALR, SPSB3, SARNP, ORMDL2, CEP131, FAM76A, DOLPP1, HNRNPL, NXT1,
MSMO1, HOMEZ, BABAM1, CYLD, DRAP1, C11orf68, SPRING1, RNFT2, ARID4A, DCAF7, CFAP20, ATXN1L, FBRS, TPCN1, DRC10, LRRC45, CENPX, TCERG1, USF3, NR2C2, CHD6, ZSWIM4, STAT3, CNOT3, RRP9,
PARP3, SRGAP2, RUMY1, KDM4B, ACTL6A, KANSL1, GPR108, ATG9A, ANKZF1, PGP, TICRR, FAM117A, DENR, ZNF574, MXD1, MYO9B, HAUS8, ZNF555, AP3D1, ASMTL, NCDN, KIAA0319L, SLC25A28, CNNM2, PNKD,
NGDN, MORC3, CHCHD6, AAMP, ZMYM2, PRADC1, CCT7, EIF4A1, SSR3, KCNAB2, ADD1, BZW2, ANKMY2, GLCCI1, QRICH1, CACTIN, TOM1, TTC4, ATP7B, ALG11, HSPE1-MOB4, HSPE1, HSPD1, GRK6, LAMTOR4,
NOLC1, CHD8, SPRYD3, GLRX5, RPS6KA5, DGLUCY, MTFR2, HMGCS1, FRYL, TYK2, TRAF2, TUBB4B, TSC1, GNE, ENO1, BUB1, GFI1B, XAB2, SLC2A8, ZNF133, MTMR4, PNN, RGS9BP, ANKRD27, SIRT2,
NFKBIB, CDKN3, ZSWIM1, KLHDC10, PPP6R1, KPNB1, MTMR12, HGS, ARL16, ACAP2, RCL1, GRPEL1, RPL22, COPS4, ZNF784, KDSR, YWHAQ, INPP5B, SRFBP1, STT3A, ITSN1, CRYZL1, WIPI1, OTUB2, CCDC146,
FBXO5, TMEM208, FBXL9P, RAB40B, HAPSTR1, MTOR, IARS1, PPP5D1P, CALM3, MVD, JPT2, NARF, CDK12, EHBP1, VEZT, FGD6, KMT5A, PPP2R5E, ERCC2, ATG2A, PIM1, RECQL, GOLT1B, PANK2, VPS4B,
ZBTB9, ZNF564, TEDC1, MED20, BYSL, RTN4, UGP2, SFPQ, RTRAF, SNX32, UBALD2, INO80C, FLYWCH1, SRP9, NUDT16, HEXIM2, PDIA6, RUMY3, DENND4A, COPS7B, WWOX, INTS10, EIF5, LINC02210-CRHR1, TPRA1,
DDX19B, AARS1, CHAF1A, TBCB, POLR2I, NF2, PRMT1, ZBTB5, SRGAP2C, RUMY2, SETD1A, ELMO2, WWP1, SEPTIN9, PCNX3, TPRN, PIP4P1, ENSA, CYB5A, FYN, RAP2A, RUVBL2, GYS1, NUMB, E2F6,
PXMP4, TNRC6B, SAP30L, PHPT1, STK40, PC, YJU2B, PUF60, HNRNPUL1, RAB11B, GOT1, CSNK2A1, HTT, AHCYL2, TMEM53, ARMH1, ATP9B, SPAG7, TANGO2, SEL1L, ANP32E, RAP2B, SELENOI, ADGRF3, MAP3K3,
HNRNPAB, PUM3, ZNRD2, TMEM52, UBP1, ARL17B, ARL17A, ATR, PISD, PRKACA, SKIC2, NELFE, MVK, NEMP1, TMEM205, CCDC159, POC5, TXNDC16, GPR137C, ATP5MC1, TSN, ICE1, SPTLC2, PAIP2B, NUDT2,
KIF24, HDAC4, KLHL26, OPA3, MPHOSPH8, BMAL1, RUMY4, RPN2, MROH8, NFKB2, CDC25C, PDE6D, TRAPPC9, KIF1B, SENP8, MYO9A, DNAAF3, CEP68, STK11, SRGAP2B, SLC30A1, RPLP0, ZCCHC14, KIF15, KIAA1143,
GATAD2B, UVRAG, TRNAU1AP, MATCAP1, PRR14, PPM1B, SELENOW, TMEM131, HSP90B1, PABPN1, CNPY3, ACLY, MRPS14, NPC2, ISCA2, MRPL34, SLC38A12, NAT9, LIN52, ALDH6A1, SETD3, CCNK, ZNF57, LMAN2L, YPEL5,
PPIA, GUK1, MRTFA, POC1A, VRK1, IKZF5, ACADSB, NUF2, CALCOCO1, TRAPPC6A, BLOC1S3, PPP4R3B, TMEM38A, SMIM7, JPT1, ANKHD1-EIF4EBP3, ANKHD1, ZMYM5, TMEM218, ABHD8, DACT3, MFSD12, RWDD1, COPZ1, ABT1,
NFYC, TLE4, FHIT, PNPO, ANAPC5, C2orf42, NOL12, FDFT1, MRPL4, CUEDC2, RPP40, RUVBL1, PGAP2, MMUT, CENPQ, WDR81, TFPT, PRPF31, WDR43, SEC31A, MIGA2, UBE2C, RBX1, RBPJ, ARL6IP1,
GRSF1, MAD2L2, PDP2, CEP20, NCOA2, PEX19, METTL13, SF3B5, GLCE, BBS12, TSLIG3C, PPP4R3A, NDUFB3, HYCC2, HYAL2, NUCKS1, HLTF, TMEM256, PRDM7, GCLC, MAP2K1, FAM204A, LRPPRC, RRBP1, DUSP7,
GET4, RSBN1L, VIRMA, TTLL5, ERG28, IREB2, GBF1, MIA3, YARS1, TTF2, TIMM44, CRY2, SLC35B1, LAPTM4A, TJP3, MTCH1, SOD2, TCF19, CCHCR1, FUS, RPS11, S100PBP, PRKDC, MCM4, IL6ST,
TSACC, CCT3, TMEM217, TBC1D22B, CCNL2, FAM86B1, C10orf143, RMI1, HNRNPK, DDX39A, CPEB4, RIMOC1, CREB3L2, TPRG1L, GPN3, FAM216A, SLC35E2A, OGA, STX5, SREBF2, DDX49, COPE, INTS4, UBE2F, FBXL19,
ZNF691, DCBLD2, AKTIP, PHF5A, ACO2, SCAI, ZNF500, MEAK7, ERICH1, TMEM97, RHPN1, CDK5RAP3, SWI5, GOLGA2, FOXO6, LIN37, DUSP10, MED24, GID4, ATPAF2, RPL18A, PAF1, CCDC30, PTCD2, MRPS27,
HIBADH, TOB2, TROAP, SMG5, HMGB2, GOLPH3L, EFEMP2, SLC39A3, PHETA1, MON1B, MLEC, BSDC1, VCP, ABCA7, SF3B6, FAM228B, RPL27, BPGM, CTNNB1, VAMP1, MAP3K14, UVSSA, AGPAT1, GTF2IRD2B, RPS2,
SCAF1, TCTN3, PLD6, TMEM45A, EIF4A3, DIAPH3, GNA12, PTBP1, WASF2, ZNHIT3, KANSL2, ANKRD54, NOP16, HIGD2A, RNF26, REEP6, PCSK4, PSMD4, ZSCAN20, RABL3, GTPBP1, GTF2E1, SNX15, COQ8A, METTL1,
EEF1AKMT3, ZFPL1, CDCA5, TRIM62, LTN1, IDI1, CCNT2, CDC23, ZNF8, ARHGAP19, KCTD2, ATP5PD, LRIG1, HNRNPR, IFT27, ZNF56P, GTF3C5, UNG, PLA2G15, MED30, XPC, LSM3, RAB40C, MCCC1, CEP152,
IBTK, MRPL45, TARDBP, SELENOH, SLC39A6, RPS7, RAF1, PDXP, MLH1, EPM2AIP1, PRPF40A, PCNT, TSNAXIP1, RANBP10, SPTLC1, FANCF, SACK1D, TTC16, PTRH1, AGFG2, MIEF2, RNF5, SNRPD2, QPCTL, BRIP1,
TMEM18, EFCAB14, PPP1R35, PACSIN2, SLC33A1, UBE2I, ATF7IP, WBP1, CCNF, RBM15, VAMP4, SRPRA, C19orf53, SDF2L1, RBM14-RBM4, RBM14, MTRNR2L2, FBXO11, C21orf58, ARL6IP6, DDOST, HS3ST3B1, PEF1, INTS3, GSK3B,
ETF1, EMC2, ZNF443, CDR2, CAPS2, MTMR14, HHIPL1, CCDC85C, XPO1, GGCT, UBFD1, EARS2, ERCC6L2, ALDOC, MAP3K11, TYW1B, LMTK2, MNT, TK1, TAOK3, IMMP1L, ELP4, BBX, PIKFYVE, ILF2,
YBX1, SNRPF, MARCHF2, FH, STARD5, PPP1R37, SLC25A44, DNAJC14, SLC25A33, KANK3, TMUB2, PER2, PLPBP, TDP1, EFCAB11, SOWAHC, SEPTIN10, MYH10, BAZ1B, VMAC, PPWD1, CENPK, USP1, STIL, MECR,
WASF1, LNPEP, SLC25A19, RBM48, PEX1, ACTR1A, HSPA5, LENG1, MACO1, ZC3H6, SFXN5, CFAP43, AMZ2, NRDC, EEF1E1, WHAMM, ZNF823, STARD3NL, NDUFA11, RAB5C, IP6K1, VPS35, RAB8A, MCOLN1, ATF2,
SQLE, H4C4, FBXO31, RAB39A, RMND5A, PPP2R5A, CSKMT, C11orf98, RGL2, DIABLO, TBCD, ZNF766, ZNF774, LRP6, DAZAP2, SNRPA, ACTMAP, GTPBP3, ZNF277, DOCK4, CLIC4, CDC40, VPS37A, CNOT7, BRD3OS,
SGMS1, WBP1L, SYT7, FOXN2, ZBTB40, CNDP2, RAB43, KNTC1, STAT2, ILF3, GPATCH1, CEP85, CENPN, SPC25, SLC3A2, RPL8, RELCH, PIGN, HSD17B12, ZNF436, OXSR1, METTL17, TULP3, PPP2R5B, TMED2,
TMEM120A, ASPSCR1, THUMPD1, RNF103-CHMP3, HMGB1, MTRNR2L8, EIF5A2, MEX3C, VPS29, RAD9B, SYNGR4, PITRM1, ARL4A, TPD52L2, MBD4, IFT122, YIF1A, EXOC6B, DNAJB1, ERI3, PHB1, TBCCD1, OPA1, HNRNPA1, CBX5,
ZNG1E, CLTC, ZNF140, HACL1, BTD, POLDIP3, YPEL2, RELL1, CLPTM1, TMX2, MED19, DDT, TMEM41A, MAML1, NEU1, ABCF2, USP3, FER, FAM185A, FBXO33, GTPBP6, BPNT1, DHX34, ARMC1, LUC7L2,
ZBTB18, GLO1, STAT1, UGDH, PRDX1, DMXL1, TMEM161A, ATAD5, DPH1, TMEM183A, OGFOD2, MRPL44, PLEKHA8, EFHC1, MROH1, TMEM9, DKKL1, CDIPT, DNAJB11, ELAC2, PNPLA8, OSCP1, DROSHA, C5orf22, MAP1LC3B,
C9orf85, ABHD17B, HMG20B, IST1, GALE, PPP1R13L, POLR1G, SNAP29, PI4KA, PKNOX1, ZNF599, UTP18, MBTD1, ZNF724, PRELID2, PRKCI, TOP2B, INKA2, AVPI1, OXR1, RPS8, BICRA, POLR1E, CCNG1, CYB5B,
TRIP4, LSM4, ACAT2, HINFP, H4C12, OGDH, DDX59, ZNF609, EPG5, TRIM36, NTAQ1, CBX8, MOB4, ITGB1BP1, CPSF3, ID2, UBE2T, ZNG1C, CALR3, C19orf44, TRMT1L, SWT1, ZNG1B, SEC22C, EXD1
